# syndromic X-linked intellectual disability 5

Organism: Rattus norvegicus
Source: Alliance of Genome Resources disease annotations
Evidence codes: IEA electronic annotation

A syndromic X-linked intellectual disability characterized by intellectual disability and variable features including choreoathetosis, hydrocephalus, Dandy-Walker malformation, seizures, and iron or calcium deposition in the brain that has material basis in mutation in the AP1S2 gene on chromosome Xp22.

Associated genes (1):
- Ap1s2 (adaptor related protein complex 1 subunit sigma 2): implicated via orthology, IEA based on AP1S2 (Hsa), Ap1s2 (Mmu)

Identifier: DOID:0060800
Synonyms: Dandy-Walker malformation with mental retardation, basal ganglia disease, and seizures; Fried syndrome; mental retardation, X-linked 59; mental retardation, X-linked syndromic 21; mental retardation, X-linked syndromic 5; mental retardation, X-linked syndromic, Fried type
Parent terms: is a syndromic X-linked intellectual disability; is a X-linked recessive disease; is a visual epilepsy; is a Dandy-Walker syndrome; is a basal ganglia disease
